Organism: Homo sapiens
Source: Harmonizome dataset GeneRIF Biological Term Annotations
Set type: biological term
Association: gene-biological term associations from literature-supported statements describing functions of genes
Measurement: association by literature curation

Genes (75):
- CHAT (choline O-acetyltransferase)
- ARG1 (arginase 1)
- TPH1 (tryptophan hydroxylase 1)
- PARN (poly(A)-specific ribonuclease)
- STAT3 (signal transducer and activator of transcription 3)
- TBXA2R (thromboxane A2 receptor)
- PLIN2 (perilipin 2)
- DNPEP (aspartyl aminopeptidase)
- ABCC5 (ATP binding cassette subfamily C member 5)
- MAOA (monoamine oxidase A)
- SSTR2 (somatostatin receptor 2)
- CTNNB1 (catenin beta 1)
- OPRM1 (opioid receptor mu 1)
- EGFR (epidermal growth factor receptor)
- TP53 (tumor protein p53)
- CLCN7 (Cl-/H+ antiporter 7)
- TGFB1 (transforming growth factor beta 1)
- ESR1 (estrogen receptor 1)
- HLA-B (major histocompatibility complex, class I, B)
- HSPB6 (heat shock protein family B (small) member 6)
- CDK2 (cyclin dependent kinase 2)
- KCNJ2 (potassium inwardly rectifying channel subfamily J member 2)
- INS (insulin)
- ALOX5AP (arachidonate 5-lipoxygenase activating protein)
- SPHK1 (sphingosine kinase 1)
- CYP1A2 (cytochrome P450 family 1 subfamily A member 2)
- NCBP2 (nuclear cap binding protein subunit 2)
- CCR5 (C-C motif chemokine receptor 5)
- KHK (ketohexokinase)
- ALAD (aminolevulinate dehydratase)
- AVP (arginine vasopressin)
- RAP1B (RAP1B, member of RAS oncogene family)
- TK1 (thymidine kinase 1)
- GH1 (growth hormone 1)
- DHFR (dihydrofolate reductase)
- TUBG1 (tubulin gamma 1)
- MAP2K6 (mitogen-activated protein kinase kinase 6)
- P2RY12 (purinergic receptor P2Y12)
- CSF1R (colony stimulating factor 1 receptor)
- INSL3 (insulin like 3)
- TP73 (tumor protein p73)
- ESR2 (estrogen receptor 2)
- RIGI (RNA sensor RIG-I)
- BCL2 (BCL2 apoptosis regulator)
- CCND1 (cyclin D1)
- INSR (insulin receptor)
- ACE (angiotensin I converting enzyme)
- CD24 (CD24 molecule)
- PSEN1 (presenilin 1)
- ADA2 (adenosine deaminase 2)
- KCNA1 (potassium voltage-gated channel subfamily A member 1)
- MAPKAPK2 (MAPK activated protein kinase 2)
- NTRK3 (neurotrophic receptor tyrosine kinase 3)
- PRSS3 (serine protease 3)
- NUDT5 (nudix hydrolase 5)
- SERPINE1 (serpin family E member 1)
- CYP1A1 (cytochrome P450 family 1 subfamily A member 1)
- TIMP2 (TIMP metallopeptidase inhibitor 2)
- CCN2 (cellular communication network factor 2)
- NCBP1 (nuclear cap binding protein subunit 1)
- SLC1A2 (solute carrier family 1 member 2)
- CASP3 (caspase 3)
- PTHLH (parathyroid hormone like hormone)
- CMPK1 (cytidine/uridine monophosphate kinase 1)
- ASPA (aspartoacylase)
- CYP1B1 (cytochrome P450 family 1 subfamily B member 1)
- ETV6 (ETS variant transcription factor 6)
- SCGB2A2 (secretoglobin family 2A member 2)
- NFKB2 (nuclear factor kappa B subunit 2)
- HSP90AA1 (heat shock protein 90 alpha family class A member 1)
- PLAT (plasminogen activator, tissue type)
- CSF1 (colony stimulating factor 1)
- RALB (RAS like proto-oncogene B)
- SSTR5 (somatostatin receptor 5)
- KCNA4 (potassium voltage-gated channel subfamily A member 4)

Gene set: analogue
